Organism: Drosophila melanogaster
Source: Alliance of Genome Resources curated wild-type expression

Genes expressed here (27):
- bab1 (bric a brac 1): (adult stage, in situ reporter) PMID:12324949; (adult stage, in situ reporter) PMID:21425087; 8 more
- boi (brother of ihog): (adult stage, immunohistochemistry) PMID:21098113; (oogenesis, immunohistochemistry) PMID:21098113
- Capr (Caprin): (oogenesis, immunohistochemistry) PMID:22493746; (adult stage, immunohistochemistry) PMID:22493746
- CG6191 (uncharacterized protein): (adult stage, in situ reporter) PMID:12324946; (oogenesis stage S14, in situ reporter) PMID:12324946
- CG6340 (uncharacterized protein): (oogenesis, in situ reporter) PMID:12324946; (adult stage, in situ reporter) PMID:12324946
- cora (coracle): (oogenesis, immunohistochemistry) PMID:9012516
- D2hgdh (D-2-hydroxyglutaric acid dehydrogenase): (oogenesis, in situ reporter) PMID:12324946; (adult stage, in situ reporter) PMID:12324946
- en (engrailed): (oogenesis, immunohistochemistry) PMID:27339292; (oogenesis, immunohistochemistry) PMID:19793889; 3 more
- fs(1)Yb (female sterile (1) Yb): (oogenesis, northern) PMID:10101118; (adult stage, northern) PMID:10101118
- gbb (glass bottom boat): (adult stage, RT-PCR) PMID:14973291
- hang (hangover): (adult stage, in situ reporter) PMID:12324946; (oogenesis, in situ reporter) PMID:12324946
- hh (hedgehog): (adult stage, in situ reporter) PMID:24131631; (adult stage, in situ reporter) PMID:9598333; 4 more
- how (held out wings): (oogenesis, immunohistochemistry) PMID:22163028
- Lmx1a (LIM homeobox transcription factor 1 alpha): (wandering third instar larval stage, in situ reporter) PMID:29615466; (prepupal stage P1, in situ reporter) PMID:29615466; 1 more
- Mgstl (Microsomal glutathione S-transferase-like): (oogenesis, in situ reporter) PMID:12324946; (adult stage, in situ reporter) PMID:12324946
- mir-310 (mir-310 stem loop): (adult stage, in situ reporter) PMID:26801178
- Notum (notum): (adult stage, in situ reporter) PMID:24131631
- PIG-T (Phosphatidylinositol glycan anchor biosynthesis class T): (adult stage, in situ reporter) PMID:12324946; (oogenesis, in situ reporter) PMID:12324946
- RanBPM (Ran-binding protein M): (oogenesis, immunohistochemistry) PMID:18762575
- RapGAP1 (Rap GTPase activating protein 1): (oogenesis, in situ reporter) PMID:12324946; (adult stage, in situ reporter) PMID:12324946
- rdgB (retinal degeneration B): (oogenesis, in situ reporter) PMID:12324946; (adult stage, in situ reporter) PMID:12324946
- Sox100B (Sox100B): (adult stage, immunohistochemistry) PMID:19339815
- stwl (stonewall): (oogenesis, immunohistochemistry) PMID:23341925
- Tab2 (TAK1-associated binding protein 2): (oogenesis, in situ reporter) PMID:12324946; (adult stage, in situ reporter) PMID:12324946
- Tbp (TATA binding protein): (oogenesis, immunohistochemistry) PMID:17015475
- upd1 (unpaired 1): (adult stage, immunohistochemistry) PMID:23093424
- wg (wingless): (adult stage, immunohistochemistry) PMID:12783796

Further genes annotated to more specific terms (4):
- htl (heartless)
- ptc (patched)
- stumps (stumps)
- ths (thisbe)

Structure: terminal filament
Anterior most region of the germarium, forming the tip. It contains a group of terminal filament somatic cells. Only the most posterior cells contact the germline stem cells.
Identifier: FBbt:00004901
Parent terms: is a female-specific anatomical entity; is a multicellular structure; part of germarium
Child terms with annotated genes: terminal filament cell (8)
